Disease: Pseudohypoaldosteronism Type IB1, Autosomal Recessive
Species: Homo sapiens
Database: Rat Genome Database disease ontology annotations
Identifier: DOID:9006963
Synonyms: PHA1B1
Parent terms: is a autosomal recessive pseudohypoaldosteronism type 1
Evidence codes: IAGP association of genotype and phenotype

Genes annotated directly (3):
- SCNN1A (sodium channel epithelial 1 subunit alpha): IAGP from ClinVar; IAGP from OMIM; IAGP from ClinVar PMID:10403853; 6 more
- SCNN1B (sodium channel epithelial 1 subunit beta): IAGP from ClinVar; IAGP from ClinVar PMID:15661075; IAGP from ClinVar PMID:24033266; 2 more
- SCNN1G (sodium channel epithelial 1 subunit gamma): IAGP from ClinVar; IAGP from ClinVar PMID:10391210; IAGP from ClinVar PMID:12473862; 5 more
